Structure: larval posterior pharyngeal gustatory receptor neuron PP3
Species: Drosophila melanogaster
Database: Alliance of Genome Resources curated wild-type expression
Description: Gustatory receptor neuron PP3 of the larval posterior pharyngeal sense organ. There is one of these cells per hemisphere and it expresses Gr33a, Gr66a, Gr32a, Gr28a, Gr22b, Gr39a.a and Gr39b.
Identifier: FBbt:00047442
Synonyms: GRN PP3; larval gustatory receptor neuron of the hypopharyngeal organ PP3
Parent terms: is a larval gustatory receptor neuron of the posterior pharyngeal sense organ

Genes expressed here (9):
- Gr22b (Gustatory receptor 22b): (third instar larval stage, in situ reporter) PMID:27486388
- Gr28a (Gustatory receptor 28a): (third instar larval stage, in situ reporter) PMID:27486388
- Gr32a (Gustatory receptor 32a): (third instar larval stage, in situ reporter) PMID:27486388
- Gr33a (Gustatory receptor 33a): (third instar larval stage, in situ reporter) PMID:27486388
- Gr39a (Gustatory receptor 39a): (third instar larval stage, in situ reporter) PMID:27486388
- Gr39b (Gustatory receptor 39b): (third instar larval stage, in situ reporter) PMID:27486388
- Gr66a (Gustatory receptor 66a): (third instar larval stage, in situ reporter) PMID:27486388
- Gr93c (Gustatory receptor 93c): (third instar larval stage, in situ reporter) PMID:27486388
- Gr93d (Gustatory receptor 93d): (third instar larval stage, in situ reporter) PMID:27486388
